Gene list: MOLM16
Species: Homo sapiens
Database: Harmonizome dataset CCLE Cell Line Gene Expression Profiles
Description: Human acute myeloid leukemia cell line; established in 1999 from the peripheral blood of a 77-year-old Japanese woman at relapse of acute myeloid leukemia (AML M0) after failed chemotherapy. (BRENDA Tissue and Enzyme Source Ontology, BTO_0004176)
Set type: cell line
Association: gene-cell line associations by differential expression of gene across cell lines
Measurement: gene expression by microarray

High expression (715):
PCYT1B SPATA16 OIT3 LOC653739 BTRC ILF3 ZNF549 MARCHF2 TIMM29 ZNF749 RRP1B KEAP1 EPOR FBXL12 ICAM4 PLAC4 DNMT1 ZNF491 ZNF426 CARM1 RFX7 TYK2 PALB2 KRI1 ZNF670
ECSIT PNPLA6 EIF3G BNIP2 XAB2 CDC37 EXOSC8 STXBP2 SMARCA4 ZNF792 ZNF562 LOC81691 DCTN5 SLC16A9 MRPL4 FAM89A QTRT1 HECTD3 ELOF1 GABPB1 ZNF317 XPNPEP1 DUS3L SVOPL MORC3
HYAL3 IRX1 NT5M DNM2 HTRA4 ICAM5 RAVER1 FDX2 ZNF627 ZNF701 ZNF266 PPHLN1 HBBP1 LCOR KXD1 DSCAM ABCB11 HSPA12B JAK3 PICALM RFX2 IL5RA HEATR5B ZNF763 SWSAP1
AGPAT3 FEM1A ZNF559 ZNF557 ZDHHC2 ANKRD27 NUDT19 ESYT1 SUPT20H ZNF440 STMP1 UPF1 VPS50 ZNF835 PPAN PIN1 CRBN SIRAL2 ZNF134 KLRG1 RAB11B ZNF564 GPBP1L1 AP1M1 LSM4
GATD3 PRKN PLAAT5 ARMC8 GP1BA PDE4A ODAD4 ZSCAN5A IKZF5 FAAP24 LMBR1L DHH BLVRA LPCAT3 ZNF653 HPSE2 PDZD8 BRAP TFR2 ALAD ZNF561 STARD8 UROD CALR3 ZNF568
ATP1B2 ZNF823 ZNF208 PTPN1 LRTM1 NDUFA7 ARHGEF18 FAM124B PNMT CFP MS4A4A GATA5 LRIG2 SPTA1 TXN2 PTGER3 PABIR3 UBXN6 ZSCAN22 RILP AUNIP ZNF551 ZNF558 MGA BSDC1
GATAD2A ZNF416 USP33 NDUFV3 ADAMTS14 ZIK1 TOPORS KCNH2 OAT SCARF1 FAM32A MINPP1 RASSF1 ARL2 ERMAP DYRK1A AMMECR1 RAP2B XK TRAF5 ZNF442 TRAPPC10 KLF1 LONP1 ERG
ZNF383 ZNF846 ANKLE1 ZNF461 MARCHF8 DIPK1B HBB ZNF829 FXN TSPAN32 ITPK1 APOC1 ZNF256 SERPINF1 CNOT7 PLK1 TRIM28 CHERP DRC7 SLC12A6 RAB8A TPO TIPE1 ZNF628 RHAG
EEF2K FAM8A1 HTRA2 ZNF788P HK1 PSMG1 ANK1 RREB1 LOC1720 ZNF282 CYP7A1 DDX49 LRRC70 NR1H2 CDKN2D ADAM29 ZNF814 CCDC159 POLR3E USP15 ZFPM1 RCL1 SSBP3 MIER1 UBAC1
CFAP210 NADK2 ZNF566 PIP5K1B HDAC7 HDC RBPMS2 BCORL1 SLC25A15 RBBP6 LRRC8D PTH2R AREL1 PITHD1 ACE2 TANC1 YIPF2 APOBEC3C CDKN2A ZNF708 YJU2 ISYNA1 ZNF304 ITGA2B AHSP
TUBB1 USP44 PLCH1 SLC4A1 RRP1 ZNF69 CR1 UBASH3A PECAM1 CLCN4 GAB3 SLC18A2 AQP10 ACP3 PGPEP1 ETV6 TMEM14C LDB1 KIF13A SMARCA2 ACKR1 ZNF778 ENPP3 MYLK4 ZNF425
PIM1 KCTD15 STON2 SHKBP1 SHANK3 ZNF585B WDR44 ZNF614 NECAP2 EGFL7 WBP11 SH3BGRL CD36 NAA80 RTF1 ARHGAP6 JAK2 STAC EYA3 BLOC1S6 CBLL1 HBM SIK3 NECAB1 FEV
KMT5A PKLR PDCD7 EPB41 N4BP2L1 ZNF850 WAPL DYNLT5 NAT8B CPPED1 LOC728485 GATA1 ZNF146 UBA52 ZNF439 CTNNBL1 KEL NARF TXLNA CA1 GABRA1 FLACC1 RAB37 PCCB CBFA2T3
ZNF254 GRB10 CWF19L1 PUS7 TIMM44 HBD MYL4 RNF38 GMFG ADCYAP1 LOC100507054 TRAPPC6B HERC2 IREB2 FBXO7 PRKCSH ZNF93 CRTC3 RPA2 SMIM12 CETP MTHFR PET100 ROPN1L PWP2
MRPS12 ITGAM ZNF274 MOB3B PLVAP OGFOD2 TMEM91 NFE2 FCER1A ALAS2 CSF2RB MYCT1 ZNF470 SLC6A19 CYP2C8 ACACB ZNF875 ZKSCAN3 CD320 UBE2G2 FKBP4 ADAD1 ZNF781 HIPK1 ZNF625
BMP2K RCOR1 MAML3 UBXN10 TBC1D12 TRMT1 MPL E2F3 GYPE THEMIS2 RRAGB GYPB TLN1 RCC2 ZNF44 PPP1R10 CCNJ PDCD4 OR2H2 ZNF273 GNL3L INSL3 ZNF766 LOC100506844 ZC3H4
VMA21 SLC40A1 FAM30A CKM JARID2 PTGDR2 CARD9 NTRK1 GBGT1 MTSS1 TP53RK CHFR AMHR2 ZNF100 PPM1H PSMF1 KIRREL3-AS3 STYX PPP1R13B ZBTB45 NIPSNAP3A DNAAF3 PDIK1L ZNF783 PDE6G
ITM2A UQCRC2 ZFAND4 LGALS12 WIPI2 FAM43B ATP6V0A2 ZNF521 HAUS5 CHAF1A RIPK1 ZNF345 HERC1 ZMYND8 TLE3 CARNMT1 PHF6 MPIG6B EPB42 BTK IFNA21 LOC731424 SLC10A4 KLF11 ARHGAP44
ZC3HAV1L LOC441666 ZNF362 RFESD ZNF22-AS1 FKBP8 PCYT2 FADS2 LOC100130219 ARMC6 C1orf174 P2RY1 PHF14 STAB1 PSPH RGS9BP GCSAML CCNY TAL1 UBR1 TUBAL3 GYPA CFAP161 GAD1 CD200R1
KDM4B EPHB4 GSE1 ZNF544 LOC100507468 LRRC7 RFK ICAM3 LYL1 KLF3 ALDH16A1 ZNF137P NIPSNAP3B ARHGAP19 NUP153 C11orf21 RAB3C MGC27345 ATXN3 GP5 TMEM69 FLJ32255 CA4 MAN2A2 ACTMAP
ZNF420 TNFRSF25 RABEP1 ANAPC5 HBG2 ALDH4A1 PLA2G6 SNAP23 ZNF276 RHOG KIAA1586 NUP205 TGFBRAP1 RASGRP2 NUP98 RHCE CMTM5 SSU72 ZNF669 LOC100507462 MPP1 IPO11 IRAK3 ZNF546 CAT
EPS15 LCA5 VPS37B EIF3A NEO1 ZNF473 HNRNPM BLVRB ZFX COL6A5 DPEP2 ZNF43 FERMT3 MFNG BCL3 GIMAP7 LEPR KCNK5 BROX FAM117A HNRNPUL1 PEMT HESX1 FAM81B INO80
CYP7B1 MLLT3 LOC100289495 MLLT10 RYR3 IVD FREM1 SLC48A1 CMAS TMEM176B CCDC54 MPND ADAMTS3 XIRP2 NKAPD1 ZMYM4 APOE IL40 BOLA3-DT MS4A6A PABIR2 PPOX TSHB MIER2 CRACD
ST7 MADD CREB3L2 SSR4P1 IL33R LMBR1 ATXN7L1 TRAK2 GBP4 ZNF607 ZNF667 ACSF3 LOC100505555 LOC646762 TMED1 TAF8 TRIB2 NCOA5 ARHGAP11A PRKACB FLOT2 STAT5A ZNF529 ARFGAP2 VSTM1
ZNF333 GGTA1P FAM178B CNRIP1 RBM43 PGBD2 ZNF419 KLHL26 DNAJC8 ANGPTL6 MYBBP1A U2AF1 FASTKD3 RAB3D ZNF700 MECR DOCK11 ATF7IP2 ZNF382 TBPL1 PGLYRP4 GRTP1 CPB1 DPY19L2P3 URI1
HIC1 ALKBH3 DAOA-AS1 WRN MTMR8 MTG1 HAUS2 RHEBL1 CAPRIN1 STAR HHEX RGS18 CCDC6 COPE DCAF15 NSUN4 KDM6B ZNF776 AQR CD96 STOML2 UBR4 SGPP1 CDK10 ZNF155
GATA2 ST3GAL2 YOD1 VPS41 ATG4D ZNF837 PPP1R12A EIF2S3 GLUL TTLL10 RNF220 ZNF569 RERE TSPAN18 NPL ZNF8 RANBP3 YPEL4 GPR174 NPAT OPA3 PKN1 TFCP2 ART4 SPIN4
POLR2J4 HCFC1 MPV17L2 SLC11A1 CAAP1 ZSCAN25 CPA3 HDGFL2 GFI1B SPAG6 NCOA1 ZNF90 USP24 TRIM33 ZNF573 SGMS1 SNRNP40 TMOD4 ELMO1 VRK3 RTCA ENTPD5 TBCEL ZNF609 MAZ
CTDP1 SETD1A ATP7B CDC14A TREML2 LMO2 ICAM2 LINC00615 C19orf18 MBOAT1 CD4 FBL FAM162B PFN1 MIIP

Low expression (221):
MSMO1, NUDT9, TELO2, SLC39A6, KRT72, DISP1, TOP6BL, PLPP1, HEXIM2, AKTIP, MMD, DMRTA1, XYLT2, MPC2, THAP6, SCMH1, STUB1, HDAC5, GDI1, ABR, ABHD12, CAMK2D, HTR1A, PRKCE, SLC22A24,
SPAG1, GNB5, OSCP1, UBTD2, MAN2B2, GDF10, DAOA, LPP, KCNH4, NTAN1, DUSP16, MAPK9, DENND2B, PCBP4, RMST, PCDHGC3, SPMIP9, PAWR, WFS1, CARMIL1, UNKL, CLTB, TIGAR, PABPC5, SPRR3,
CAMSAP2, STAG2, MMP15, ANAPC11, SDK2, PGAP1, SLC30A4, DNAH6, KRT10-AS1, C5orf15, PCGF2, ADCY3, FICD, MAGEF1, CEP170B, HMGXB3, C10orf53, TGM3, SMYD2, IFNB1, PRSS50, E2F7, FBXO8, SPATS2L, SDC1,
DIPK1A, TGM4, ARHGEF3, DMXL2, CDCA7L, FAF2, GPRIN1, HAGH, ZBED11, PACSIN1, IER5L, SH3BP5, TBC1D10A, TLE2, HIGD1B, SMIM14, LOC145694, NDUFB10, MFSD6, CXCR5, LGALS8-AS1, TIPARP, FRMPD4, DAGLA, GALP,
PARP8, PRSS58, DMRT3, SIM1, PIK3C2A, ATOX1, ELMOD2, LCE3D, CCL19, TSPAN17, PSRC1, NAA20, APBB2, CCDC107, CSDC2, NAGS, SEPTIN10, PELO, MIR29C, NEK6, SEC62, ADAM3A, DAPK3, IL36G, SCG3,
AMZ2, FAM91A1, ZNF214, CMTM4, CD9, IQCK, ZNF597, CAMK2N2, COPS8, PDXDC1, ENDOD1, CDKN1A, TMEM243, SEC22A, HMGCS1, KYAT1, CSF1R, LOC100507201, PRLR, FBXW11, KRT84, SORBS3, ZBTB41, EEPD1, CALML6,
MANF, RAB1A, FOXG1, GAL3ST1, UQCRQ, SYPL2, PHLDA2, SH3RF1, DSTN, PPARD, CDR2L, HABP4, APBA3, ZNF133, HTR2B, LGALSL, LOC253573, RPA4, DBI, GZF1, ARHGAP10, PLXNB2, SPSB4, TRIM3, ARL4D,
H1-7, EEF1D, MAP3K2, CASKIN1, HMOX2, BCAS4, GPR135, STAMBPL1, ZDHHC23, LOC100289230, NRBP2, PARD3, TFEB, ABHD11, LINC02907, CFAP299, CTRB2, SVIL, DNAI1, TAFA1, OR6B1, LGMN, KIFC2, SIPA1L1, DMRT1,
ABHD15, ZC2HC1A, CIAO2B, LRTOMT, TIRAP, LCMT1, KIAA1191, CNEP1R1, WFIKKN2, VPS8, TXNDC15, APPL2, WFDC9, SYCE3, IL17RC, SLC2A8, MYL2, PDE1A, KSR2, DIAPH2, REEP5
